PMC7455496-aaz7809 Table S2.xlsx-up Genes Upon coculture-TCR8 CD4 TCR CD8
Homo sapiens, Enrichr library Rummagene signatures

Study: PMC7455496
Set type: gene sets mined from supplementary tables of open-access papers
Resource: https://rummagene.com/

Labelled up (26):
- MX1 (MX dynamin like GTPase 1)
- BST2 (bone marrow stromal cell antigen 2)
- IFI44L (interferon induced protein 44 like)
- NFKBIA (NFKB inhibitor alpha)
- MX2 (MX dynamin like GTPase 2)
- POLD4 (DNA polymerase delta 4, accessory subunit)
- SAT1 (spermidine/spermine N1-acetyltransferase 1)
- XCL2 (X-C motif chemokine ligand 2)
- NFKB2 (nuclear factor kappa B subunit 2)
- ISG15 (ISG15 ubiquitin like modifier)
- ZBP1 (Z-DNA binding protein 1)
- ATP5MG (ATP synthase membrane subunit g)
- CD69 (CD69 molecule)
- EPSTI1 (epithelial stromal interaction 1)
- ZFP36L1 (ZFP36 like 1 zinc finger CCCH-type)
- XCL1 (X-C motif chemokine ligand 1)
- LY6E (lymphocyte antigen 6 family member E)
- LGALS9B (galectin 9B)
- TYMP (thymidine phosphorylase)
- OAS1 (2'-5'-oligoadenylate synthetase 1)
- ATP5MGL (ATP synthase membrane subunit g like)
- IRF7 (interferon regulatory factor 7)
- EPC1 (enhancer of polycomb 1)
- KLF6 (KLF transcription factor 6)
- LGALS9 (galectin 9)
- LGALS9C (galectin 9C)
